non-recombinational repair (GO:0000726)
Saccharomyces cerevisiae, YeastEnrichr library GO Biological Process 2018

Set type: genes annotated to a Gene Ontology biological process

Genes (31):
- POL4 (DNA-directed DNA polymerase IV)
- XRS2 (Xrs2p)
- NEJ1 (Nej1p)
- SIN3 (transcriptional regulator SIN3)
- YKU70 (ATP-dependent DNA helicase YKU70)
- RAD50 (MRX complex DNA-binding subunit)
- DOA1 (Doa1p)
- POL2 (DNA polymerase epsilon catalytic subunit)
- IRC20 (E3 ubiquitin-protein ligase IRC20)
- FYV6 (Fyv6p)
- PSO2 (DNA cross-link repair protein PSO2)
- YKU80 (ATP-dependent DNA helicase YKU80)
- MRE11 (MRX complex nuclease subunit)
- SUB1 (chromatin-binding transcription coactivator SUB1)
- POL1 (DNA-directed DNA polymerase alpha catalytic subunit POL1)
- RSC1 (RSC subunit protein RSC1)
- MCK1 (serine/threonine/tyrosine protein kinase MCK1)
- RSC8 (Rsc8p)
- SIR4 (chromatin-silencing protein SIR4)
- LIF1 (Lif1p)
- RAD27 (multifunctional nuclease RAD27)
- DNL4 (DNA ligase (ATP) DNL4)
- RSC2 (Rsc2p)
- RAD52 (recombinase RAD52)
- CDC28 (cyclin-dependent serine/threonine-protein kinase CDC28)
- SIR2 (NAD-dependent histone deacetylase SIR2)
- VPS75 (Vps75p)
- RSC30 (Rsc30p)
- RAD59 (Rad59p)
- SIR3 (chromatin-silencing protein SIR3)
- SRS2 (DNA helicase SRS2)
